Organism: Homo sapiens
Source: HumanCyc, ConsensusPathDB

Genes (28):
PIK3R1 PIK3R3 PIK3R2 PIK3CD PIKFYVE PIK3C3 PIP5K1P1 PIP5KL1 PIK3R5 PIK3C2G PIK3CG PIP4K2B PIK3C2A PIK3R4 PIP5K1B PIP5K1C PIK3R6 PIK3C2B PI4KA PI4K2B PI4KB PIK3CB PIP5K1A PIK3CA SACM1L
FIG4 CDIPT PI4K2A

Pathway: 3-phosphoinositide biosynthesis
